Organism: Homo sapiens
Source: Probes & Drugs

Targets (15):
- CHRM1 (cholinergic receptor muscarinic 1): biochemical pActivity 4.97
- HRH1 (histamine receptor H1): inverse agonist, antagonist; drug target
- ALDH1A1 (aldehyde dehydrogenase 1 family member A1): biochemical pActivity 5.25
- CYP2C19 (cytochrome P450 family 2 subfamily C member 19): biochemical pActivity 5.3
- SCN2A (sodium voltage-gated channel alpha subunit 2): biochemical pActivity 4.48
- SCN3A (sodium voltage-gated channel alpha subunit 3): biochemical pActivity 4.48
- SLC6A4 (solute carrier family 6 member 4): biochemical pActivity 5.1
- SLC6A2 (solute carrier family 6 member 2): biochemical pActivity 4.58
- CYP3A4 (cytochrome P450 family 3 subfamily A member 4): biochemical pActivity 6.0
- HRH4 (histamine receptor H4): inverse agonist; biochemical pActivity 5.38
- LEF: biochemical pActivity 6.6
- CHRM2 (cholinergic receptor muscarinic 2): biochemical pActivity 4.61
- TSHR (thyroid stimulating hormone receptor): biochemical pActivity 4.5
- NR1I3 (nuclear receptor subfamily 1 group I member 3): agonist
- SCN1A (sodium voltage-gated channel alpha subunit 1): biochemical pActivity 4.48

Compound: PHENIRAMINE
